Organism: Homo sapiens
Source: GenCC gene-disease validity submissions

Genes (1):
- GABRB1 (gamma-aminobutyric acid type A receptor subunit beta1): moderate (autosomal dominant, Ambry Genetics); strong (autosomal dominant, Labcorp Genetics (formerly Invitae)) PMID:26950270 PMID:27273810; strong (autosomal dominant, PanelApp Australia) PMID:23934111 PMID:27273810

Disease: developmental and epileptic encephalopathy, 45
Identifier: MONDO:0014942
